Relations of Homo sapiens ADGRB2 in curated interaction databases, through Pathway Commons

ADGRB2 interacts with ANLN (BioGRID) [PMID 31586073]; APEX1 (BioGRID) [PMID 28986522]; ARHGAP1 (HPRD) [PMID 14697242]; DLG4 (IntAct/BioGRID) [PMID 21653829]; GABPA (IntAct/HPRD) [PMID 16412436]; GABPB1 (IntAct/HPRD) [PMID 16412436]; GIP (BioGRID) [PMID 21787750]; GNAI1 (IntAct) [PMID 28891236]; GNAZ (IntAct) [PMID 28891236]; HDHD2 (HPRD) [PMID 16169070]; HNF4A (BIND) [PMID 14988562]; PRC1 (BioGRID) [PMID 31586073]; S100P (BioGRID) [PMID 33961781]; SH3GL2 (IntAct) [PMID 28891236]; SHANK1 (IntAct/BioGRID/HPRD) [PMID 10964907]; SHANK2 (HPRD) [PMID 10964907]; SNTA1 (BioGRID) [PMID 15123239]; STARD13 (BIND/IntAct/BioGRID/HPRD) [PMID 14697242]; TOP3B (BioGRID) [PMID 35748872]; UTS2 (HPRD) [PMID 12508107].